RIPK3 (receptor interacting serine/threonine kinase 3)
Homo sapiens, KEA3, ARCHS4.coexp library

Content: genes co-expressed with the kinase across public RNA-seq samples

Co-expressed genes (300):
TBC1D3P4, CFP, MAGEB6, REXO1L10P, NCR2, CFLAR, RNF224, MS4A4E, MCM10, URGCP, CCDC88B, VASP, GRM8, ESRRAP2, RNF144A, FAM221A, RSPH14, CYTH4, DPF1, HLA-A, ESCO1, VAV1, ZC3HAV1L, TMPRSS3, OR2T35,
KRT18P22, NAP1L6P, NDUFA5P9, KRT18P37, ELOCP33, CEACAMP9, POLR1A, PRR20B, GPR139, OR2Q1P, TBPL2, CPSF4, OR2T27, TEX9, GTPBP10, STAT6, OR12D3, ENOSF1, KRT18P33, SEC11A, HLA-B, POLR1G, SPIRE2, TANGO2, CES3,
CLUHP10, FOXL2NB, SLC12A2, CLUHP5, ZNF725P, SUGT1P3, ZNF431, GIMAP1, FNBP4, SH2D3A, AKR1B1P8, OR2W6P, C1QA, NRXN3, PREP, TAS2R30, ZNF320, DISC1, ZNF273, LHFPL7, DRGX, PIF1, DHRS4L2, FUNDC2, IL17RD,
ZNF397, UTS2B, HLA-E, SIGLEC31P, OR10G8, PRR20D, FFAR2, COQ4, CD7, SCN10A, BCL6, HCK, RPS7P9, FBLN7, GPR101, ADAM8, ZNF321P, KRT18P51, PLA2G4C, OR5AK3P, METTL2A, GSG1L, RAC2, DUX4L18, FCAR,
NANOGP6, ACAP1, PRR20E, UPRT, CSNK1A1P3, PABIR3, IZUMO2, MYO1F, UBA52, RNF11P2, SLC2A4, METTL21A, SIDT2, ZNF385A, HNMT, ADAMTS7P1, LMNTD1, RBMXL3, LILRA5, FAXDC2, HSD11B1L, OR9I3P, RNASE10, SLC12A9, ZNF847P,
LSP1, KRT18P7, MAS1LP1, POLR2D, DHODH, ECD, TRAV15, SLC25A15P4, ICAM3, TBC1D24, ITGB2, HNRNPKP3, C2CD3, FUT2, SPI1, CCDC186, DYTN, RARRES2P10, AK3P4, DLEU1, LCA5L, MICB, TKFC, YBX1P8, PABPC1P6,
RNASEL, CYBA, PKD2L2, ARHGAP30, GVINP2, SFI1, ACKR2, OR10D4P, ARHGAP9, ATG16L2, SIGLEC14, ARRB2, AFMID, LIMD2, RPSAP71, FGR, TCP11L2, FRG2C, TCIRG1, OPRD1, CPAMD8, NECTIN4, PRR20A, ZNF567, DEPDC4,
SPIN2A, SLC25A45, FUT1, ADGRE5, HAMP, RRAS, TSLIG3C, EVPLL, ATP6V1G1P7, RNF207, BOLA2P2, VN1R68P, CEACAMP11, MAPK13, PRR20C, TBC1D17, ZBP1, RUBCNL, TSHZ1, FNDC7, SPATA31A6, FAM43B, APOBR, PLET1, KRT18P6,
EFHD2, TIMM23B, IKBIP, PTP4A1P7, PIGL, LAPTM5, RASGRP4, TGM7, LILRB3, HMGN2P11, CLUHP4, LPA, MTA1, AMDHD1, TCEANC2, FRG2B, DCTD, HIVEP3, OR56A4, MRPL50P1, KRT18P35, SECTM1, BBS5, GMIP, IQANK1,
FRG2EP, LAX1, TRPV1, OR6X1, CIAO3, OR5AP2, RUFY4, H4C16, STKLD1, NFKB2, WAS, RPS9, PSTPIP1, GAB4, CCDC125, INIP, STPG1, TEP1, FUT8, CLCP2, IGHV3-6, DHRS4, POU6F1, ORC2, GPSM3,
VPS33B, NMT2, RCSD1, CHRNA2, ZBTB8B, DNAJA1P6, PLD6, OR2L8, TAS2R43, HSCB, NKAPP1, HCLS1, SEMA6B, CD53, HNRNPA1P40, DDX39AP1, OR5BE1P, NCF1C, ZNF791, SPIN2B, NEU2, ACKR4, TSSC2, LRRC25, NCF1,
HNRNPA3P12, AKAP3, CHCHD3P2, TRIM56, FMNL1, ACSBG1, GAPDHP50, WDR59, OR9A3P, PRDM6, AIMP1P1, SLC30A5, CROCCP1, VNN3P, ENPP6, CORO1A, ACBD7, SLC71A3P, TAF8, NFAM1, SLC22A20P, LRRC37A5P, CATSPER2, TADA2B, CROCCP5
